Organism: Homo sapiens
Source: ChEA3 tissue library, all tissues
Content: genes co-expressed with the factor in samples of this tissue

Co-expressed genes (300):
AP3B2, SRRM4, TMEM44, RPL23AP32, ARL3, MAP1B, BEX2, KIAA1549, TRIM67, BMS1P1, SRGAP3, C22orf42, CHD7, MAP6, LENG9, PHIP, PAX6, SEMA4F, SV2A, ELAVL4, SBK1, BEX1, FZD3, DPF1, PHF21B,
DISP3, AUTS2, CADPS, MEX3A, MAP2, RUFY3, STOX2, STMN2, GAP43, NREP, TUBA1A, GPC2, CDON, GRIK2, PAK3, FEV, SKIDA1, NEUROD1, MYCL, VANGL2, LRRTM2, CSMD2, MTCL3, AC009948.7, THSD7A,
DRAXIN, FSD1L, DGKB, GNG4, DPYSL3, IQCK, ADGRL3, MYEF2, TTC3, RP11-546B8.6, TAGLN3, DPYSL5, RPL38P3, DCHS1, RFX3, MID1, ZNF618, CNTNAP2, QRSL1, KIF21A, ST18, AFF2, HS6ST3, MYT1, TENM4,
KALRN, RSPO2, ZIC1, KIF1B, POU3F3, EPHA7, RP11-478C6.6, ACVR2B, JAM2, ZFP14, CACNA2D1, MEIS2, CRMP1, CCM2L, ZFHX4, NHLH1, DISP2, ASXL3, BEX3, H3-3A, CYP4F60P, ZNF521, CXXC4, FBXL2, EBF3,
ZNF462, RAB3C, SLC4A8, TOX3, SLC29A4, IGFBPL1, NKAIN1, NR2F1, SKA2, PTGR2, GTF2IP1, XKR4, SOX5, RP11-342F17.2, SDK2, DHX36, TCAF1, TMEFF1, NSD3, MPPED2, RPAIN, THSD7B, TMSB15A, CSRNP3, HYCC2,
FAM161A, SLITRK5, IMMP1L, PCDHGB6, INSM1, AC063976.7, EFCAB7, SRP14, MAGI1, KCNT2, AC073325.2, IFT22, CCDC88A, SCG3, ELAVL3, TIA1, ST8SIA2, TUBB2B, KATNAL1, OLFM3, TKTL1, CCDC90B, RNFT2, SLC30A8, SOX11,
MSANTD3-TMEFF1, ZSCAN18, ZC2HC1A, NCAM1, RIC3, OPRD1, DCC, SYT5, SETBP1, DNAJC18, ATCAY, SERF1B, ANKRD36, BAZ2B, TSPAN18, GLI3, ARHGEF9, KLHDC8A, SANBR, TCEAL7, NOVA1, POU3F2, LHX2, HUNK, ZNF292,
TUSC3, CPE, TMEM178B, RP11-93I21.2, CTNNA2, SCG5, KIAA1549L, ZKSCAN1, ACVR2A, EAF1, PPP1R9A, ST8SIA1, MAPK8IP2, FAXC, ARID4B, TMEM169, CAMTA1, TRIM2, SYNE2, PHF14, EYA2, USP30, CEP97, DNER, FNBP1L,
CHRNB2, CELF3, ZNF738, AC016727.3, NDST3, PTPRN2, RSPO3, AKT3, RTF1, INA, SERF1A, AGO1, PPM1L, DENND2A, SLC6A4, DCDC1, CDH2, CAMLG, CTNND2, CTD-2651B20.2, YAE1, PLEKHA5, TPH2, DRD2, CHD9,
ZNF154, BEX4, KCNMB2, DPYSL2, PBX3, TLCD3B, FXYD6, FIGN, WNT4, RP11-1264N5.1, SYT11, RSF1, CNIH2, MYT1L, GABARAPL2, CLHC1, MARCKSL1, GPR173, SCAPER, BASP1, TMEM14A, JAKMIP2, MAGI2, KCNJ6, LYSMD1,
CUX2, FRRS1L, GPR137C, IFT81, CEP290, MAPK10, EPHB2, ATAT1, HNRNPDL, ZNF827, ZDHHC21, AGPAT4, EFS, ARB2A, MAB21L2, SEPTIN3, PGAP1, ABAT, PTBP2, RP11-147I11.1, DPYSL4, UBBP5, C2orf81, KAT6B, MMAA,
ALG10B, NHLH2, ZNF626, NBEA, ABI2, ZNF286B, SLCO5A1, EFCAB3, CNTN2, LRCH2, NACAD, RGPD5, PNISR, ARMH4, PTPRD, RBP1, NFIA, EIF5B, RCN2, PHOX2B, BRWD1, TP53BP1, RP11-484L7.2, ARX, ZBTB8B

Transcription factor: DACH1 (dachshund family transcription factor 1)
